TG(18:1(9Z)/16:0/20:2n6)
Homo sapiens, Harmonizome dataset HMDB Metabolites of Enzymes

Link: http://www.hmdb.ca/metabolites/HMDB49748
Set type: metabolite
Association: protein-metabolite associations by manual literature curation
Measurement: association by literature curation

Genes (34):
PNPLA4, MGLL, APOA5, LIPE, DGAT2, CD36, PLB1, LIPC, LIPA, DGAT1, CPT1A, SLC27A1, LIPF, APOE, MTTP, LIPG, APOB, CPT1B, PNPLA3, MOGAT1, PNLIPRP2, P4HB, MOGAT3, CEL, CPT2,
APOA1, CES1, MOGAT2, PNLIP, PNLIPRP1, APOC3, CETP, LPL, APOA4
